microRNA set: AUCAGAA
Species: Homo sapiens
Database: miEAA, miRBase Seed family mature

microRNAs (1):
hsa-miR-2115-3p
